PD170077
Homo sapiens, Probes & Drugs

Targets (8):
- CCNA1 (cyclin A1): cellular pActivity 7.8
- CCNH (cyclin H): biochemical pActivity 6.25
- CCNT1 (cyclin T1): biochemical pActivity 7.51
- CDK13 (cyclin dependent kinase 13): covalent
- CDK2 (cyclin dependent kinase 2): biochemical pActivity 7.8
- CDK7 (cyclin dependent kinase 7): biochemical pActivity 6.25
- CDK9 (cyclin dependent kinase 9): biochemical pActivity 7.51
- MNAT1 (MNAT1 component of CDK activating kinase): biochemical pActivity 6.25
